microRNA set: cyanate catabolic process (GO:0009440)
Species: Homo sapiens
Database: miEAA, GO Annotations indirect mature

microRNAs (5):
- hsa-let-7b-5p
- hsa-let-7d-5p
- hsa-miR-191-5p
- hsa-miR-193b-3p
- hsa-miR-548b-3p
